autosomal dominant intellectual developmental disorder 69
Rattus norvegicus, Rat Genome Database disease ontology annotations

An autosomal dominant intellectual developmental disorder characterized by developmental delay with variably impaired intellectual development that has material basis in heterozygous mutation in the LMAN2L gene on chromosome 2q11.

Identifier: DOID:0061042
Synonyms: autosomal dominant mental retardation 69; MRD69
Parent terms: is a autosomal dominant intellectual developmental disorder
Evidence codes: ISO sequence orthology

Genes annotated directly (1):
- Lman2l (lectin, mannose-binding 2-like): ISO from ClinVar; ISO from OMIM
